Disease: gingival fibromatosis 6
Species: Homo sapiens
Database: Rat Genome Database disease ontology annotations
Description: A gingival fibromatosis that has material basis in heterozygous mutation in the ZNF862 gene on chromosome 7q36.
Identifier: DOID:0070775
Synonyms: GINGF6
Parent terms: is a autosomal dominant disease; is a gingival fibromatosis
Evidence codes: IAGP association of genotype and phenotype

Genes annotated directly (1):
- ZNF862 (zinc finger protein 862): IAGP from OMIM
